abnormal Purkinje cell axon morphology
Mus musculus, Mouse Genome Informatics, Mammalian Phenotype annotations of single-gene genotypes

any structural anomaly of the single process of a Purkinje cell that normally conducts impulses away from the cell body

Identifier: MP:0014329
Synonyms: abnormal Purkinje cell axonal morphology; abnormal Purkinje nerve fiber morphology
Parent terms: is a abnormal Purkinje cell morphology; is a abnormal axon morphology
Child terms with annotated genes: abnormal Purkinje cell focal axonal swelling (3)

Genes whose perturbation gives this phenotype (13):
- Ap5z1 (adaptor-related protein complex 5, zeta 1 subunit): Ap5z1<tm1(KOMP)Wtsi>/Ap5z1<tm1(KOMP)Wtsi> PMID:30930081
- Atm (ataxia telangiectasia mutated): Atm<tm1Fwa>/Atm<tm1Fwa> PMID:10716718
- Cacna1a (calcium channel, voltage-dependent, P/Q type, alpha 1A subunit): Cacna1a<tg-4J>/Cacna1a<tg-4J> PMID:18597946
- Ccr10 (C-C motif chemokine receptor 10): Ccr10/Cntnap1<tm1Bhat>/Ccr10/Cntnap1<tm1Bhat> PMID:16551741
- Chp1 (calcineurin-like EF hand protein 1): Chp1<vac>/Chp1<vac> PMID:23904602
- Cntn1 (contactin 1): Cntn1<tm1Brns>/Cntn1<tm1Brns> PMID:10595523
- Cntnap1 (contactin associated protein-like 1): Ccr10/Cntnap1<tm1Bhat>/Ccr10/Cntnap1<tm1Bhat> PMID:16551741
- Npc1 (NPC intracellular cholesterol transporter 1): Npc1<m1N>/Npc1<m1N> PMID:11530237
- Sacs (sacsin): Sacs<tm2Bebr>/Sacs<tm2Bebr> PMID:25260547
- Slc9a1 (solute carrier family 9 (sodium/hydrogen exchanger), member 1): Slc9a1<swe>/Slc9a1<swe> PMID:23904602
- Slc9a6 (solute carrier family 9 (sodium/hydrogen exchanger), member 6): Slc9a6<tm1Dgen>/Y PMID:21964919; Slc9a6<tm1Dgen>/Slc9a6<tm1Dgen> PMID:21964919
- tip (tippy): tip/tip PMID:25626522
- Ugt8a (UDP galactosyltransferase 8A): Ugt8a<tm1Pop>/Ugt8a<tm1Pop> PMID:16551741

Further genes annotated to more specific terms (2):
- nr (nervous)
- stu (stumbler)
